Phenotype: increased skeletal muscle glycogen level
Species: Mus musculus
Database: Mouse Genome Informatics, Mammalian Phenotype annotations of single-gene genotypes
Description: greater than the normal concentration of a readily converted carbohydrate reserve in skeletal muscle
Identifier: MP:0010401
Synonyms: increased striated muscle glycogen level
Parent terms: is a abnormal skeletal muscle glycogen level; is a increased muscle glycogen level

Genes whose perturbation gives this phenotype (15):
- Acacb (acetyl-Coenzyme A carboxylase beta): Acacb<tm1.1Dejs>/Acacb<tm1.1Dejs> PMID:20074529
- Agl (amylo-1,6-glucosidase, 4-alpha-glucanotransferase): Agl<tm1Geno>/Agl<tm1Geno> PMID:25092169; Agl<tm1a(EUCOMM)Wtsi>/Agl<tm1a(EUCOMM)Wtsi> PMID:24613482
- Ckm (creatine kinase, muscle): Ckm<tm1Bew>/Ckm<tm1Bew> PMID:8358791
- Cthrc1 (collagen triple helix repeat containing 1): Cthrc1<tm1Vli>/Cthrc1<tm1Vli> PMID:23056600
- Gaa (glucosidase, alpha, acid): Gaa<tm1Rabn>/Gaa<tm1Rabn> PMID:11785984; Gaa<tm2Rabn>/Gaa<tm2Rabn> PMID:10838256; Gaa<tm1.1Rabn>/Gaa<tm1.1Rabn> PMID:10838256
- Gbe1 (1,4-alpha-glucan branching enzyme 1): Gbe1<tm1Hoa>/Gbe1<tm1Hoa> PMID:21856731
- Gyg1 (glycogenin 1): Gyg1<tm1a(KOMP)Wtsi>/Gyg1<tm1a(KOMP)Wtsi> PMID:28683291; Gyg1<tm1a(KOMP)Wtsi>/Gyg1<+> PMID:28683291
- H6pd (hexose-6-phosphate dehydrogenase (glucose 1-dehydrogenase)): H6pd<tm1Pmst>/H6pd<tm1Pmst> PMID:21106871
- Lmod3 (leiomodin 3 (fetal)): Lmod3<em1Eno>/Lmod3<em1Eno> PMID:25774500
- Mir92b (microRNA 92b): Mir92b<em22Gpt>/Mir92b<em22Gpt> PMID:37985354
- Mss51 (MSS51 mitochondrial translational activator): Mss51<tm1(KOMP)Vlcg>/Mss51<tm1(KOMP)Vlcg> PMID:29913553
- Nhlrc1 (NHL repeat containing 1): Nhlrc1<tm1(KOMP)Vlcg>/Nhlrc1<tm1(KOMP)Vlcg> PMID:20538597; Nhlrc1<tm1Bmin>/Nhlrc1<tm1Bmin> PMID:21077101
- Pfkm (phosphofructokinase, muscle): Pfkm<tm1Fbos>/Pfkm<tm1Fbos> PMID:19696889
- Phka1 (phosphorylase kinase alpha 1): Phka1<I/FnLn>/Phka1<I/FnLn> PMID:5444100; Phka1<I/FnLn>/Phka1<+> PMID:5444100; Phka1<I/FnLn>/Y PMID:5444100
- Pygm (muscle glycogen phosphorylase): Pygm<tm1.1Adru>/Pygm<tm1.1Adru> PMID:22730558
